Relations of Homo sapiens NPIPB6 in curated interaction databases, through Pathway Commons

NPIPB6 interacts with CDCA2 (BioGRID) [PMID 33961781]; GAPDHS (BioGRID) [PMID 33961781]; IPO7 (BioGRID) [PMID 33961781]; KIF14 (BioGRID) [PMID 31586073]; KPNA2 (BioGRID) [PMID 33961781]; KPNB1 (BioGRID) [PMID 33961781]; NCS1 (BioGRID) [PMID 33961781]; NEURL4 (BioGRID) [PMID 33961781]; NUP153 (BioGRID) [PMID 33961781]; RANBP2 (BioGRID) [PMID 33961781]; RGPD1 (BioGRID) [PMID 33961781]; RGPD2 (BioGRID) [PMID 33961781]; RGPD5 (BioGRID) [PMID 33961781]; RGPD6 (BioGRID) [PMID 33961781]; RGPD8 (BioGRID) [PMID 33961781]; TRIM27 (BioGRID) [PMID 33961781].